positive regulation of gene expression, epigenetic
Drosophila melanogaster, Gene Ontology annotations

An epigenetic process that increases gene expression at specific genomic regions through chromatin remodeling either by modifying higher order chromatin fiber structure, nucleosomal histones, or the cytosine DNA demethylation.

Identifier: GO:0141137
Synonyms: activation of gene expression, epigenetic; up regulation of gene expression, epigenetic; up-regulation of gene expression, epigenetic; upregulation of gene expression, epigenetic
Parent terms: is a positive regulation of gene expression; is a epigenetic regulation of gene expression
Child terms with annotated genes: transcription initiation-coupled chromatin remodeling (15)
Aspect: biological process
Evidence codes: IDA direct assay

Genes annotated directly (1):
- mof (males absent on the first): involved in, IDA PMID:32502394

Further genes annotated to more specific terms (15):
- Ada3 (transcriptional Adaptor 3)
- Arp6 (Actin-related protein 6)
- ash1 (absent, small, or homeotic discs 1)
- ash2 (absent, small, or homeotic discs 2)
- brm (brahma)
- CG10931 (uncharacterized protein)
- esc (extra sexcombs)
- gpp (grappa)
- Mekk1 (Mekk1)
- Mnn1 (Menin 1)
- pho (pleiohomeotic)
- tara (taranis)
- tna (tonalli)
- Utx (Utx histone demethylase)
- wds (will die slowly)
